Organism: Homo sapiens
Source: Probes & Drugs

Targets (4):
- ADORA1 (adenosine A1 receptor): antagonist; biochemical pActivity 6.29
- ADORA3 (adenosine A3 receptor): antagonist; biochemical pActivity 5.9; cellular pActivity 5.92
- ADORA2B (adenosine A2b receptor): biochemical pActivity 5.19
- ADORA2A (adenosine A2a receptor): antagonist; biochemical pActivity 5.2

Compound: MRS928
